Organism: Homo sapiens
Source: ChEA3, GTEx co-expression library
Content: the 300 genes whose expression follows the factor's most closely across GTEx samples

Co-expressed genes (300):
ZNF461, USP45, ZFP37, ZNF337, ZNF566, ZNF702P, ALS2, ZNF286A, SPIN3, RBFOX2, RUNX1T1, RPAP2, ADAM20P1, LINC00304, EN2, CRTAM, ZIC2, ZNF549, ZNF519, ZIC3, PGBD1, WAC, MTCL1, PURB, LINC01772,
ZIC4, ZNF30, CNPY1, VAX2, POLR3F, TAS2R4, ZNF112, ZFP30, GABRA6, ZNF521, PPFIA4, ZFP82, MTCL2, UNCX, KCNK9, SLC35F4, TIAM1, BARHL2, NRXN3, PAXIP1, GACAT2, MAB21L1, PKD1, TRIM3, TFAP2E,
CACNA1A, ZNF382, ZIC5, NEUROD1, AKAIN1, CHN2, TMEM178A, ZBTB41, CCDC175, ETV1, LINC02054, SPOCK1, PAX6, SRRM4, PCDHGC4, MICAL2, KCND2, SKI, FSTL5, PDE6C, HNRNPA1L2, BARHL1, ADAM22, MAP3K12, VSX1,
KCNC1, MYT1, NPTX1, SRGAP2C, TMEM145, NREP, ZNF420, ANKRD13C, CERS5, SHF, UBAP1L, ZIC1, SRRM3, ZNF221, MTBP, SYT2, RBFOX3, MDGA1, PRRT2, CBLN1, NPIPA2, XKR7, CROCCP3, CAMKK2, MMP24,
GNPDA2, SCN2A, PRR35, RELN, LINC02693, TLX3, ENO2, ZNF175, KMT2A, TRIM67, SKOR1, GPR137C, GRM4, MIR124-1HG, ZBTB18, STXBP5L, KIAA1614, PCDHA7, CAMK4, STARD4-AS1, CBLN3, STRC, FOXD4, TMEM266, TMC2,
CLVS2, DIRAS2, GRM1, ZNF785, NSD3, ZNF354C, ZNF283, SHISA8, ZIK1, WSCD2, TAS2R14, SMG1P7, CCNP, PCDHA8, GRIK2, CADPS2, GABRD, ZNF547, OIP5-AS1, C20orf204, KCTD6, NCR3LG1, RUFY2, RGS17, CA10,
ZNF510, GLCE, HES7, ZNF568, FGF17, ZNF732, DNAJC9, SLC8A2, SLC24A5, LRRC74BNL, DUSP12, ZNF484, LUC7L3, BBS7, DAB2IP, OTX2, C2CD5, ANKS6, KCNAB3, LINC02010, NEUROD2, TLE2, PLK5, SLC6A7, ZNF790-AS1,
ZNF781, COL13A1, RBFADN, MEGF11, ZP2, NRXN2, BICD1, SRGAP2B, ZNF285, SYT4, FGF3, PAXIP1-AS2, ARMC8, ZNF738, SOCS5, CADM3, CALN1, PCDHA5, KCTD2, ZNF157, L1CAM, PTCHD1, ICE1, KCNA1, GDNF-AS1,
GPALPP1, MCM3AP-AS1, VN1R1, RNF112, RIT2, TMEM151B, KIAA0087, SPTBN4, SH3GL2, FAT2, VWC2, UPF3B, CFL1P1, TRANK1, PHEX-AS1, OR1F1, CKMT1B, SLC26A10P, TSPAN5, MCF2L, EML5, ADAM11, PAK5, CRYGS, FAM133B,
GALNT9, OBI1, TMEM132E, GRIN2C, CACNG2, CLK4, TMSB15B, CDR2L, CDH18, ZNF470, ZNF614, ZFPM2, KRABD5, SLC35B4, MOSMO, CDH22, HECTD4, DISP2, ZNF37A, GLMN, ANK3, TRIM9, RGS11, STXBP1, KCNJ3,
PRANCR, IGLON5, PPEF2, ZFYVE28, CELF1, ZNF528, PKIB, ZNF347, NPFFR1, MAP1B, PLCB4, PCBP3, PTPRR, PCDHA2, TRIO, CCDC177, TUBB4A, ZNF493, RIMS1, GPR83, MINDY2, MAST1, PSD3, RASGEF1C, AMER3,
KLHL3, LINC02110, FAM131C, ELAVL3, GPATCH8, SNORD3G, PCDHA6, LCN8, GRIA4, SYNGR1, PCLO, BRICD5, ZNF235, PTH2, SNAP25, TNFRSF25, ZNF721, TENM1, CARMIL3, ACAP3, LRCH1, ABLIM1, NPIPA1, NKAPD1, RRH

Transcription factor: ZNF286B (zinc finger protein 286B (pseudogene))
